Gene list: cit
Organism: Homo sapiens
Source: Harmonizome dataset GeneRIF Biological Term Annotations
Set type: biological term
Association: gene-biological term associations from literature-supported statements describing functions of genes
Measurement: association by literature curation
citron rho-interacting serine/threonine kinase. This gene encodes a serine/threonine-protein kinase that functions in cell division. Together with the kinesin KIF14, this protein localizes to the central spindle and midbody, and functions to promote efficient cytokinesis. This protein is involved in central nervous system development. Polymorphisms in this gene are associated with bipolar disorder and risk for schizophrenia. Alternative splicing results in multiple transcript variants. [provided by RefSeq, Aug 2011] (NCBI Entrez Gene Database, 11113)

Genes (8):
- RET (ret proto-oncogene)
- NDEL1 (nudE neurodevelopment protein 1 like 1)
- NGF (nerve growth factor)
- CIT (citron rho-interacting serine/threonine kinase)
- APP (amyloid beta precursor protein)
- DISC1 (DISC1 scaffold protein)
- DHDDS (dehydrodolichyl diphosphate synthase subunit)
- NTRK1 (neurotrophic receptor tyrosine kinase 1)
